Organism: Saccharomyces cerevisiae S288C
Source: Gene Ontology annotations
Aspect: molecular function
Evidence codes: IEA electronic annotation

Genes annotated directly (2):
- TGL2: enables, IEA
- TGL3: enables, IEA

GO term: diacylglycerol lipase activity
Catalysis of the reaction: a diacylglycerol + H2O = a fatty acid + a monoacylglycerol + H+.
Identifier: GO:0120516
Parent terms: is a lipase activity
